Organism: Homo sapiens
Source: Harmonizome dataset COMPARTMENTS Curated Protein Localization Evidence Scores
Set type: cellular component
Association: protein-cellular component associations by integrating evidence from manual literature curation
Measurement: association by literature curation

Genes (10):
MORF4, PHF12, HDAC2, ING2, SINHCAF, SIN3A, RBBP4, CSNK2A1, HDAC1, SUDS3

Gene set: sin3-type complex
Any of a number of evolutionarily conserved histone deacetylase complexes (HDACs) containing a core consisting of a paired amphipathic helix motif protein (e.g. Sin3p in S. cerevisiae, Pst1 in S. pombe or Sin3A in mammals) at least one class I histone deacetylase (e.g. Rpd3p in S. cerevisiae, Clr6 in S. pombe, or HDAC1 and HDAC2 in mammals), and at least one WD40 repeat protein (e.g. Ume1p in S. cerevisiae, Prw1 in S. pombe, or RbAp46 and RbAp48 in mammals). These complexes also contain a variable number of other proteins that direct histone binding, DNA binding, or add other functionality to the complex. (Gene Ontology, GO_0070822)
